PMC3470785-NIHMS377161-supplement-12.pdf-396-ZNF180 ZNF180
Homo sapiens, Enrichr library Rummagene transcription factors

Study: PMC3470785
Set type: gene sets mined from supplementary tables of open-access papers
Resource: https://rummagene.com/

Genes (30):
- CEP72 (centrosomal protein 72)
- RIOX1 (ribosomal oxygenase 1)
- ZFP64 (ZFP64 zinc finger protein)
- FJX1 (four-jointed box kinase 1)
- B3GAT1 (beta-1,3-glucuronyltransferase 1)
- GEMIN6 (gem nuclear organelle associated protein 6)
- DLL3 (delta like canonical Notch ligand 3)
- SIGLEC1 (sialic acid binding Ig like lectin 1)
- BCL11A (BCL11 transcription factor A)
- ANGPTL2 (angiopoietin like 2)
- PALB2 (partner and localizer of BRCA2)
- ENOX1 (ecto-NOX disulfide-thiol exchanger 1)
- SIGLEC24P (sialic acid binding Ig like lectin 24, pseudogene)
- PRDM10 (PR/SET domain 10)
- CLCF1 (cardiotrophin like cytokine factor 1)
- NEK11 (NIMA related kinase 11)
- HUNK (hormonally up-regulated Neu-associated kinase)
- CDKN1C (cyclin dependent kinase inhibitor 1C)
- MYOZ1 (myozenin 1)
- TRPV4 (transient receptor potential cation channel subfamily V member 4)
- CLIC3 (CLIC family member 3)
- NEIL3 (nei like DNA glycosylase 3)
- RSRC1 (arginine and serine rich coiled-coil 1)
- DSN1 (DSN1 component of MIS12 kinetochore complex)
- POLQ (DNA polymerase theta)
- SEC61A2 (SEC61 translocon subunit alpha 2)
- ZNF267 (zinc finger protein 267)
- SIGLECL1 (SIGLEC family like 1)
- SNCAIP (synuclein alpha interacting protein)
- WDR5B (WD repeat domain 5B)
